Early proximal tubule cell, Fetal kidney
Homo sapiens, CellMarker 2.0

Papers: Single-cell transcriptomics reveals gene expression dynamics of human fetal kidney development. PLoS biology 2019 (PMID 30789893)
Tissue: Fetal kidney
Condition: normal

Marker genes (4):
- APOE (apolipoprotein E): experiment (PMID 30789893)
- GLYAT (glycine-N-acyltransferase): experiment (PMID 30789893)
- CUBN (cubilin): experiment (PMID 30789893)
- SMIM24 (small integral membrane protein 24): experiment (PMID 30789893)
